# polyhydramnios, megalencephaly, and symptomatic epilepsy

Organism: Mus musculus
Source: Alliance of Genome Resources disease annotations
Evidence codes: IEA electronic annotation

A syndrome characterized by polyhydramnios, distinctive craniofacial features, infantile-onset epilepsy, hypotonia, macrocephaly, and global developmental delay that has material basis in homozygous mutation in the STRADA gene on chromosome 17q23.3.

Associated genes (1):
- Strada (STE20-related kinase adaptor alpha): implicated via orthology, IEA based on STRADA (Hsa)

Identifier: DOID:0070511
Synonyms: PMSE; PMSE syndrome; Pretzel syndrome
Parent terms: is a autosomal recessive disease; is a epilepsy; is a syndrome; is a polyhydramnios; is a Macrocephaly; is a Psychomotor Disorders
